GO term: negative regulation of cholesterol biosynthetic process
Species: Danio rerio
Database: Gene Ontology annotations
Description: Any process that stops, prevents, or reduces the frequency, rate or extent of the chemical reactions and pathways resulting in the formation of cholesterol.
Identifier: GO:0045541
Synonyms: down regulation of cholesterol biosynthetic process; down-regulation of cholesterol biosynthetic process; downregulation of cholesterol biosynthetic process; negative regulation of cholesterol anabolism; negative regulation of cholesterol biosynthesis; negative regulation of cholesterol formation
Parent terms: is a regulation of cholesterol biosynthetic process; is a negative regulation of cholesterol metabolic process; is a negative regulation of sterol biosynthetic process; is a negative regulation of alcohol biosynthetic process
Regulates: negatively regulates cholesterol biosynthetic process
Aspect: biological process
Evidence codes: IEA electronic annotation

Genes annotated directly (2):
- erlin2 (ER lipid raft associated 2): involved in, IEA
- erlin1 (ER lipid raft associated 1): involved in, IEA
